GO term: detection of hypoxic conditions in blood by carotid body chemoreceptor signaling
Species: Homo sapiens
Database: Gene Ontology annotations
Description: The process in which information about a lack of oxygen are received and are converted to a molecular signal by chemoreceptors in the carotid bodies.
Identifier: GO:0003029
Synonyms: detection of hypoxic conditions in blood by carotid body chemoreceptor signalling
Parent terms: is a detection of hypoxic conditions in blood by chemoreceptor signaling; part of regulation of systemic arterial blood pressure by carotid body chemoreceptor signaling
Aspect: biological process
Evidence codes: IEA electronic annotation; ISS sequence or structural similarity

Genes annotated directly (1):
- KCNK3 (potassium two pore domain channel subfamily K member 3): involved in, ISS; IEA
